Organism: Danio rerio
Source: FishEnrichr library GO Biological Process 2018
Set type: genes annotated to a Gene Ontology biological process

Genes (30):
sema4ba, sema3c, sema4e, sema6bb, sema3gb, si:dkey-49n23, sema3h, sema4ab, sema4ga, sema3ga, sema6cb, sema3b, sema3d, si:ch211-129c21, sema3fb, sema5ba, sema4bb, sema5bb, sema7a, sema3fa, sema3g, sema4d, sema3e, sema3ab, si:ch211-113g11,
sema3aa, sema5a, sema4gb, sema4c, sema6d

Gene set: semaphorin-plexin signaling pathway (GO:0071526)
